Set: MP_ABNORMAL_BLOOD_URIC_ACID_LEVEL
Species: Mus musculus
Database: MSigDB 2026.2.Mm, Mammalian Phenotype Ontology
Description: aberrant concentration in the blood of the final oxidation product of purine catabolism in humans and primates, but which in rodents and most other mammals is normally is further oxidized by uricase to allantoin that is excreted in the urine
Exact source: MP:0008820

Members (30):
- Abcg2 (ATP binding cassette subfamily G member 2 (Junior blood group))
- Asxl1 (ASXL transcriptional regulator 1)
- Brd7 (bromodomain containing 7)
- Cebpd (CCAAT/enhancer binding protein delta)
- Chd7 (chromodomain helicase DNA binding protein 7)
- Dll1 (delta like canonical Notch ligand 1)
- Edn2 (endothelin 2)
- Etv6 (ets variant 6)
- G6pc1 (glucose-6-phosphatase catalytic subunit 1)
- Hnf1a (HNF1 homeobox A)
- Jak1 (Janus kinase 1)
- Lepr (leptin receptor)
- Mocos (molybdenum cofactor sulfurase)
- Mocs2 (molybdenum cofactor synthesis 2)
- Nlgn3 (neuroligin 3)
- Nrsn2 (neurensin 2)
- Oit3 (oncoprotein induced transcript 3)
- Phkb (phosphorylase kinase beta)
- Pitx3 (paired-like homeodomain transcription factor 3)
- Pnma3 (paraneoplastic antigen MA3)
- Pxmp2 (peroxisomal membrane protein 2)
- Scube3 (signal peptide, CUB domain, EGF-like 3)
- Slc17a3 (solute carrier family 17 (sodium phosphate), member 3)
- Slc2a9 (solute carrier family 2 (facilitated glucose transporter), member 9)
- Spart (spartin)
- Umod (uromodulin)
- Uox (urate oxidase)
- Urah (urate (5-hydroxyiso-) hydrolase)
- Wwox (WW domain-containing oxidoreductase)
- Xdh (xanthine dehydrogenase)
